# normal growth on sodium chloride

Organism: Schizosaccharomyces pombe
Source: PomBase single-locus phenotype annotations

A phenotype in which vegetative cell population growth is normal (i.e. indistinguishable from wild type) in a medium containing sodium chloride, usually at a higher level than in standard media.

Genes whose perturbation gives this phenotype (4):
- cyr1 (adenylate cyclase): cyr1delta (deletion, cell growth assay) PMID:36112198
- nhe1 (plasma membrane/prospore membrane sodium ion/proton antiporter Nhe1/Sod2): nhe1-G366A (amino_acid_mutation, Not assayed or wild type, cell growth assay) PMID:29038548; nhe1-E392A (amino_acid_mutation, Not assayed or wild type, cell growth assay) PMID:29038548; nhe1-L381A (amino_acid_mutation, Not assayed or wild type, cell growth assay) PMID:29038548; 19 more
- pka1 (cAMP-dependent protein kinase catalytic subunit Pka1): pka1delta (deletion, cell growth assay) PMID:36112198
- plb1 (lysophospholipase 1): plb1delta (deletion, cell growth assay) PMID:36112198

Identifier: FYPO:0006717
Synonyms: normal cell population growth in presence of sodium chloride; normal cell population growth on sodium chloride; normal growth on NaCl; normal vegetative cell population growth on sodium chloride
Parent terms: is a normal vegetative cell population growth
